# disordered domain specific binding

Organism: Drosophila melanogaster
Source: Gene Ontology annotations
Aspect: molecular function
Evidence codes: IPI physical interaction

Binding to a disordered domain of a protein.

Genes annotated directly (2):
- ctp (cut up): enables, IPI with sw PMID:11914076; IPI with sw PMID:15051340; IPI with sw PMID:15581372; IPI with sw PMID:19759397
- Dlc90F (Dynein light chain 90F): enables, IPI with sw PMID:11914076; IPI with sw PMID:15051340; IPI with sw PMID:19759397

Identifier: GO:0097718
Parent terms: is a protein domain specific binding
